Organism: Schizosaccharomyces pombe
Source: Gene Ontology annotations
Aspect: biological process
Evidence codes: IMP mutant phenotype

Genes annotated directly (1):
- atf1 (Atf-CREB family transcription factor Atf1): involved in, IMP PMID:25122751

GO term: negative regulation of antisense RNA transcription
Any process that decreases the frequency, rate or extent of the synthesis of antisense RNA, an RNA molecule complementary in sequence to another RNA or DNA molecule, which, by binding the latter, acts to inhibit its function and/or completion of synthesis, on a template of DNA.
Identifier: GO:0060195
Parent terms: is a negative regulation of DNA-templated transcription; is a regulation of antisense RNA transcription
Regulates: negatively regulates antisense RNA transcription
